Organism: Homo sapiens
Source: Harmonizome dataset Reactome Pathways 2024
Set type: pathway
Association: protein-pathway associations from curated pathways
Measurement: association by literature curation

Genes (10):
HMGCS2, HMGCL, ACAT1, OXCT1, OXCT2, ACSS3, AACS, BDH2, BDH1, HMGCLL1

Gene list: Ketone body metabolism
Link: https://reactome.org/PathwayBrowser/#/R-HSA-74182
